Organism: Homo sapiens
Source: Harmonizome dataset Reactome Pathways 2024
Set type: pathway
Association: protein-pathway associations from curated pathways
Measurement: association by literature curation

Genes (156):
AMBRA1, ARL13B, ATG10, ATG101, ATG12, ATG13, ATG14, ATG16L1, ATG3, ATG4A, ATG4B, ATG4C, ATG4D, ATG5, ATG7, ATG9A, ATG9B, ATM, BECN1, CETN1, CFTR, CHMP2A, CHMP2B, CHMP3, CHMP4A,
CHMP4B, CHMP4C, CHMP6, CHMP7, CSNK2A1, CSNK2A2, CSNK2B, DYNC1H1, DYNC1I1, DYNC1I2, DYNC1LI1, DYNC1LI2, DYNLL1, DYNLL2, EEF1A1, FUNDC1, GABARAP, GABARAPL1, GABARAPL2, GFAP, HBB, HDAC6, HSF1, HSP90AA1, HSP90AB1,
HSPA8, IFT88, LAMP2, LAMTOR1, LAMTOR2, LAMTOR3, LAMTOR4, LAMTOR5, MAP1LC3A, MAP1LC3B, MAP1LC3C, MFN1, MFN2, MLST8, MTERF3, MTMR14, MTMR3, MTOR, MVB12A, MVB12B, NBR1, OPTN, PARK7, PCNT, PEX5,
PGAM5, PIK3C3, PIK3R4, PINK1, PLIN2, PLIN3, PRKAA1, PRKAA2, PRKAB1, PRKAB2, PRKAG1, PRKAG2, PRKAG3, PRKN, RB1CC1, RHEB, RNASE1, RPS27A, RPTOR, RRAGA, RRAGB, RRAGC, RRAGD, SLC38A9, SQSTM1,
SRC, TBK1, TOMM20, TOMM22, TOMM40, TOMM5, TOMM6, TOMM7, TOMM70, TSC1, TSC2, TSG101, TUBA1A, TUBA1B, TUBA1C, TUBA3C, TUBA3E, TUBA4A, TUBA4B, TUBA8, TUBAL3, TUBB1, TUBB2A, TUBB2B, TUBB3,
TUBB4A, TUBB4B, TUBB6, TUBB8, TUBB8B, UBA52, UBAP1, UBB, UBC, UBE2D2, UBE2D3, UBE2L3, UBE2N, UBE2V1, ULK1, USP30, UVRAG, VCP, VDAC1, VDAC2, VDAC3, VIM, VPS28, VPS37A, VPS37B,
VPS37C, VPS37D, WDR45, WDR45B, WIPI1, WIPI2

Set: Autophagy
The process in which cells digest parts of their own cytoplasm; allows for both recycling of macromolecular constituents under conditions of cellular stress and remodeling the intracellular structure for cell differentiation. (Gene Ontology, GO_0006914)
Link: https://reactome.org/PathwayBrowser/#/R-HSA-9612973
